spermatogenic failure 41
Rattus norvegicus, Rat Genome Database disease ontology annotations

A spermatogenic failure characterized by oligozoospermia and multiple morphologic abnormalities of the flagella that has material basis in homozygous or compound heterozygous mutation in the CFAP70 gene on chromosome 10q22.2.

Identifier: DOID:0111912
Synonyms: SPGF41
Parent terms: is a autosomal recessive disease; is a spermatogenic failure
Evidence codes: ISO sequence orthology

Genes annotated directly (1):
- Cfap70 (cilia and flagella associated protein 70): ISO from ClinVar; ISO from OMIM
